C22orf15 (Homo sapiens): relations recorded in curated interaction databases

C22orf15 interacts with ABI1 (IntAct/BioGRID) [PMID 32296183]; BANP (IntAct/BioGRID) [PMID 32296183]; BCAS3 (BioGRID) [PMID 33961781]; BCAS4 (BioGRID) [PMID 33961781]; CCDC125 (IntAct/BioGRID) [PMID 32296183]; FNDC3B (IntAct/BioGRID) [PMID 32296183]; GABPA (BioGRID) [PMID 33961781]; GATB (BioGRID) [PMID 33961781]; GMEB1 (BioGRID) [PMID 33961781]; GOLGA6L9 (IntAct/BioGRID) [PMID 32296183]; HSPA14 (BioGRID) [PMID 33961781]; HSPA6 (IntAct/BioGRID) [PMID 32296183]; HSPB7 (IntAct/BioGRID) [PMID 32296183]; KCTD21 (IntAct/BioGRID) [PMID 32296183, 33961781]; LIMK1 (IntAct/BioGRID) [PMID 32296183, 33961781]; MTIF2 (BioGRID) [PMID 33961781]; NPAT (BioGRID) [PMID 33961781]; PHAF1 (BioGRID) [PMID 33961781]; POLR2G (IntAct/BioGRID) [PMID 32296183]; TRAF2 (IntAct/BioGRID) [PMID 32296183]; ZNF76 (IntAct/BioGRID) [PMID 32296183].